GO term: polynucleotide 5'-phosphatase activity
Species: Drosophila melanogaster
Database: Gene Ontology annotations
Description: Catalysis of the reaction: a 5'-phosphopolynucleotide + H2O = a polynucleotide + phosphate.
Identifier: GO:0004651
Parent terms: is a phosphatase activity
Child terms with annotated genes: mRNA 5'-diphosphatase activity (1); mRNA 5'-triphosphate monophosphatase activity (1)
Aspect: molecular function
Evidence codes: IBA biological aspect of ancestor

Genes annotated directly (1):
- CG13197 (uncharacterized protein): enables, IBA

Further genes annotated to more specific terms (2):
mRNA-cap, Rai1
